THOC5 (THO complex subunit 5)
Homo sapiens, ChIP-Atlas target genes

Method: ChIP-seq peaks within 1 kb of the transcription start site, averaged over public experiments; at most 1,000 genes are listed

Genes ranked by mean peak score (5):
- NPAS4 (neuronal PAS domain protein 4)
- TEX19 (testis expressed 19)
- GAGE2C (G antigen 2C)
- GAGE2B (G antigen 2B)
- GAGE2A (G antigen 2A)
